Organism: Candida albicans SC5314
Source: Gene Ontology annotations
Aspect: biological process
Evidence codes: IBA biological aspect of ancestor; IEA electronic annotation; IGI genetic interaction; ISS sequence or structural similarity

Genes annotated directly (3):
- ENO1 (phosphopyruvate hydratase): acts upstream of or within, ISS PMID:1400228
- FBP1 (fructose 1,6-bisphosphate 1-phosphatase): acts upstream of or within, IGI with SGD:S000004369 PMID:12702281; ISS PMID:11080385 | involved in, IBA
- PCK1 (phosphoenolpyruvate carboxykinase): acts upstream of or within, IEA; ISS PMID:9224895 | involved in, IBA

Genes annotated directly: involved in, IBA (5):
- PGK1 (phosphoglycerate kinase)
- PYC2 (pyruvate carboxylase 2)
- FBA1 (fructose-bisphosphate aldolase)
- PGI1 (glucose-6-phosphate isomerase)
- TPI1 (triose-phosphate isomerase)

GO term: gluconeogenesis
The formation of glucose from noncarbohydrate precursors, such as pyruvate, amino acids and glycerol.
Identifier: GO:0006094
Synonyms: glucose biosynthesis; glucose biosynthetic process
Parent terms: is a glucose metabolic process; is a hexose biosynthetic process
